Organism: Homo sapiens
Source: Rat Genome Database disease ontology annotations
Evidence codes: ISO sequence orthology

Genes annotated directly (4):
- CD274 (CD274 molecule): ISO PMID:18268348
- IL17A (interleukin 17A): ISO PMID:19469707
- PDCD1 (programmed cell death 1): treatment, ISO PMID:18268348
- PDCD1LG2 (programmed cell death 1 ligand 2): ISO PMID:18268348

Further genes annotated to more specific terms (1):
HLA-B

Disease: histoplasmosis
A primary systemic mycosis that results in systemic fungal infection, has material basis in Histoplasma capsulatum var capsulatum or has material basis in Histoplasma capsulatum var duboisii, transmitted by airborne spores and has symptom nonproductive cough, has symptom headache, has symptom loss of appetite and has symptom muscle pains.
Identifier: DOID:1731
Synonyms: histoplasmoses
Parent terms: is a primary systemic mycosis
Child terms with annotated genes: Presumed Ocular Histoplasmosis Syndrome (1)
